Organism: Mus musculus
Source: Mouse Genome Informatics, Mammalian Phenotype annotations of single-gene genotypes

Genes whose perturbation gives this phenotype (3):
- dde: dde/dde
- Men1 (multiple endocrine neoplasia 1): Men1<tm1Ctre>/Men1<+> PMID:11158604
- Syt1 (synaptotagmin I): Syt1<tm1a(EUCOMM)Wtsi>/Syt1<tm1a(EUCOMM)Wtsi>

Phenotype: thyroid gland cyst
presence of one or more fluid-filled cavities (cysts) in the thyroid commonly resulting from degenerating thyroid adenomas; thyroid cysts are usually benign, but they occasionally contain malignant solid components
Identifier: MP:0013528
Synonyms: cystic thyroid gland; thyroid cyst; thyroid cysts; thyroid gland cysts
Parent terms: is a abnormal thyroid gland morphology; is a abnormal cyst
